Organism: Macaca mulatta
Source: Gene Ontology annotations
Aspect: biological process
Evidence codes: IBA biological aspect of ancestor; IEA electronic annotation

Genes annotated directly (4):
- MAPDA (N6-Methyl-AMP deaminase): involved in, IBA
- ADA2: involved in, IEA; IBA
- XDH (xanthine dehydrogenase): involved in, IEA
- ADA: involved in, IBA; IEA

GO term: adenosine catabolic process
The chemical reactions and pathways resulting in the breakdown of adenosine, adenine riboside, a ribonucleoside found widely distributed in cells of every type as the free nucleoside and in combination in nucleic acids and various nucleoside coenzymes.
Identifier: GO:0006154
Synonyms: adenosine breakdown; adenosine catabolism; adenosine degradation
Parent terms: is a adenosine metabolic process; is a purine ribonucleoside catabolic process
